# PMC4199664 F1

Organism: Homo sapiens
Source: Enrichr library PFOCR Pathways 2023
Set type: genes read from a pathway figure of a published paper
Resource: https://pfocr.wikipathways.org/

Genes (9):
- CDK1 (cyclin dependent kinase 1)
- MTOR (mechanistic target of rapamycin kinase)
- EGFR (epidermal growth factor receptor)
- TIGAR (TP53 induced glycolysis regulatory phosphatase)
- SCO2 (synthesis of cytochrome C oxidase 2)
- HIF1A (hypoxia inducible factor 1 subunit alpha)
- NF1 (neurofibromin 1)
- CDK6 (cyclin dependent kinase 6)
- CDK4 (cyclin dependent kinase 4)

Study: PMC4199664
